# glycosphingolipid biosynthetic process

Organism: Danio rerio
Source: ZFIN single-gene phenotypes, by affected structure or process
Aspect: biological process

The chemical reactions and pathways resulting in the formation of a glycosphingolipid, a compound composed of a ceramide backbone covalently linked to at least one carbohydrate moiety.

Genes whose perturbation gives this phenotype (1):
- st3gal5 (ST3 beta-galactoside alpha-2,3-sialyltransferase 5): (process quality) WT + MO1-st3gal5 ZDB-PUB-130919-3

Identifier: GO:0006688
Synonyms: glycosphingolipid anabolism; glycosphingolipid biosynthesis; glycosphingolipid formation; glycosphingolipid synthesis; glycosylceramide biosynthetic process
Parent terms: is a glycosphingolipid metabolic process; is a glycolipid biosynthetic process; is a sphingolipid biosynthetic process
